neurogenic scapuloperoneal syndrome Kaeser type
Rattus norvegicus, Rat Genome Database disease ontology annotations

A myopathy characterized by adult onset of foot dorsiflexor weakness, peroneal muscle weakness, scapuloperoneal weakness, and shoulder girdle muscle atrophy that has material basis in heterozygous mutation in DES on chromosome 2q35.

Identifier: DOID:0111551
Synonyms: Kaeser syndrome; scapuloperoneal syndrome, neurogenic type, of Kaeser; scapuloperoneal syndrome type Kaeser; SCPNK; Stark-Kaeser syndrome
Parent terms: is a autosomal dominant disease; is a spinal muscular atrophy; is a myopathy; is a Nervous System Heredodegenerative Disorders
Evidence codes: ISO sequence orthology

Genes annotated directly (1):
- Des (desmin): ISO from CTD; ISO from OMIM; ISO from ClinVar PMID:10717012
